Transcription factor: EGR3 (early growth response 3)
Species: Homo sapiens
Database: TFLink, small-scale evidence

Targets (7):
- SPRY1 (sprouty RTK signaling antagonist 1): chromatin immunoprecipitation assay, inferred by curator [GTRD, TRRUST]; PMID 21826097, 29087512, 27924024
- NAB2 (NGFI-A binding protein 2): chromatin immunoprecipitation assay, inferred by curator [GTRD, TRRUST]; PMID 20506119, 29087512, 27924024
- GLYAT (glycine-N-acyltransferase): inferred by curator [TRRUST]; PMID 29087512, 1906159
- SPINT1 (serine peptidase inhibitor, Kunitz type 1): chromatin immunoprecipitation assay, inferred by curator [GTRD, TRED]; PMID 27924024, 17202159
- CAT (catalase): chromatin immunoprecipitation assay, inferred by curator [GTRD, TRRUST]; PMID 29087512, 27924024, 1906159
- CD69 (CD69 molecule): chromatin immunoprecipitation assay, inferred by curator [GTRD, TRED]; PMID 27924024, 17202159
- TP73 (tumor protein p73): chromatin immunoprecipitation assay, inferred by curator [GTRD, TRED]; PMID 27924024, 17202159
